Organism: Homo sapiens
Source: Harmonizome dataset DrugBank Drug Targets
Set type: drug
Association: protein-drug associations by manual literature curation
Measurement: association by literature curation

Genes (19):
SLCO1B3, CYP2A6, ABCC1, NR1I2, CYP3A43, UGT1A1, CYP2E1, ABCC2, SLCO2B1, CYP4A11, SLC22A7, ABCC3, SLCO1B1, CYP3A5, ABCB11, CYP2B6, ABCC5, SLCO1A2, CYP3A7

Gene list: Rifampicin
A rifamycin that is a a semisynthetic antibiotic derived from Amycolatopsis rifamycinica (previously known as Amycolatopsis mediterranei and Streptomyces mediterranei) (Chemical Entities of Biological Interest Ontology, CHEBI_28077)
Link: http://www.drugbank.ca/drugs/DB01045
